# protein serine kinase activity (using GTP as donor) (GO:0106264)

Organism: Mus musculus
Source: miEAA, GO Annotations indirect mature

microRNAs (10):
- mmu-miR-329-3p
- mmu-miR-342-3p
- mmu-miR-362-3p
- mmu-miR-377-3p
- mmu-miR-466f-3p
- mmu-miR-466i-3p
- mmu-miR-466q
- mmu-miR-467f
- mmu-miR-669c-3p
- mmu-miR-7001-3p
